Organism: Caenorhabditis elegans
Source: Gene Ontology annotations
Aspect: biological process
Evidence codes: IMP mutant phenotype

Genes annotated directly (2):
- daf-1 (Cell surface receptor daf-1): involved in, IMP (occurs in RIM; occurs in RIC) PMID:25303524
- daf-7 (Dauer larva development regulatory growth factor daf-7): involved in, IMP (occurs in ASJ) PMID:25303524

GO term: detection of bacterium
The series of events in which a stimulus from a bacterium is received and converted into a molecular signal.
Identifier: GO:0016045
Synonyms: detection of bacteria
Parent terms: is a response to bacterium; is a detection of other organism
